Set: Increased Abdominal Adipose Tissue Amount MP:0020411
Species: Mus musculus
Database: Enrichr library MGI Mammalian Phenotype Level 4 2024
Set type: genes associated with a phenotype
Resource: http://www.informatics.jax.org/

Genes (10):
- Bbs4 (Bardet-Biedl syndrome 4)
- Csf2 (colony stimulating factor 2 (granulocyte-macrophage))
- Cyp19a1 (cytochrome P450, family 19, subfamily a, polypeptide 1)
- Cyp4x1 (cytochrome P450, family 4, subfamily x, polypeptide 1)
- Lpo (lactoperoxidase)
- Pnliprp1 (pancreatic lipase related protein 1)
- Ppp1r3a (protein phosphatase 1, regulatory subunit 3A)
- Rai1 (retinoic acid induced 1)
- Terf2ip (telomeric repeat binding factor 2, interacting protein)
- Wrn (Werner syndrome RecQ like helicase)
